NEMP2 (Homo sapiens): relations recorded in curated interaction databases

NEMP2 interacts with CHRNA4 (BioGRID) [PMID 33961781]; RAN (IntAct/BioGRID) [PMID 28514442, 33961781]; VIRMA (BioGRID) [PMID 29507755].